GOBP_ESTABLISHMENT_OF_MITOCHONDRION_LOCALIZATION
Mus musculus, MSigDB 2026.2.Mm, GO biological process

establishment of mitochondrion localization

Exact source: GO:0051654

Members (42):
- Actr10 (ARP10 actin-related protein 10)
- Agbl4 (ATP/GTP binding protein-like 4)
- Agtpbp1 (ATP/GTP binding protein 1)
- Armc10 (armadillo repeat containing 10)
- Armcx1 (armadillo repeat containing, X-linked 1)
- Armcx2 (armadillo repeat containing, X-linked 2)
- Armcx3 (armadillo repeat containing, X-linked 3)
- Armcx6 (armadillo repeat containing, X-linked 6)
- Dnm1l (dynamin 1-like)
- Dynll1 (dynein light chain LC8-type 1)
- Epcip (exosomal polycystin 1 interacting protein)
- Fez1 (fasciculation and elongation protein zeta 1)
- Hdac6 (histone deacetylase 6)
- Hif1a (hypoxia inducible factor 1, alpha subunit)
- Hsbp1 (heat shock factor binding protein 1)
- Kif1b (kinesin family member 1B)
- Kif5a (kinesin family member 5A)
- Kif5b (kinesin family member 5B)
- Kif5c (kinesin family member 5C)
- Kifbp (kinesin family binding protein)
- Kifc2 (kinesin family member C2)
- Map1b (microtubule-associated protein 1B)
- Map6 (microtubule-associated protein 6)
- Mapt (microtubule-associated protein tau)
- Mark1 (MAP/microtubule affinity regulating kinase 1)
- Mgarp (mitochondria localized glutamic acid rich protein)
- Myo19 (myosin XIX)
- Nectin2 (nectin cell adhesion molecule 2)
- Nefh (neurofilament, heavy polypeptide)
- Nefl (neurofilament, light polypeptide)
- Pkd1 (polycystin 1, transient receptor potential channel interacting)
- Rhot1 (ras homolog family member T1)
- Rhot2 (ras homolog family member T2)
- Spast (spastin)
- Sybu (syntabulin (syntaxin-interacting))
- Trak1 (trafficking protein, kinesin binding 1)
- Trak2 (trafficking protein, kinesin binding 2)
- Tspan4 (tetraspanin 4)
- Tspan9 (tetraspanin 9)
- Ubb (ubiquitin B)
- Uchl1 (ubiquitin carboxy-terminal hydrolase L1)
- Wasf1 (WASP family, member 1)
